Organism: Rattus norvegicus
Source: miEAA, GO Annotations indirect mature

microRNAs (2):
- rno-miR-195-5p
- rno-let-7d-5p

microRNA set: mating behavior (GO:0007617)
